Organism: Drosophila melanogaster
Source: Alliance of Genome Resources disease annotations
Evidence codes: IEA electronic annotation

Associated genes (7):
- spo (spook): implicated via orthology, IEA based on CYP17A1 (Hsa)
- CCKLR-17D3 (Cholecystokinin-like receptor at 17D3): marker via orthology, IEA based on CCKAR (Hsa)
- Ugt49B2 (UDP-glycosyltransferase family 49 member B2): implicated via orthology, IEA based on UGT1A1 (Hsa)
- CCKLR-17D1 (Cholecystokinin-like receptor at 17D1): marker via orthology, IEA based on CCKAR (Hsa)
- Ugt302K1 (UDP-glycosyltransferase family 302 member K1): implicated via orthology, IEA based on UGT1A1 (Hsa)
- Ugt35C1 (UDP-glycosyltransferase family 35 member C1): implicated via orthology, IEA based on UGT1A1 (Hsa)
- Med (Medea): marker via orthology, IEA based on SMAD4 (Hsa)

Further genes annotated to more specific terms (5):
- CG10226 (uncharacterized protein)
- CG14507 (uncharacterized protein)
- Mdr49 (Multi drug resistance 49)
- Mdr50 (Multi drug resistance 50)
- Mdr65 (Multi drug resistance 65)

Disease: cholelithiasis
Presence or formation of GALLSTONES in the BILIARY TRACT, usually in the gallbladder (CHOLECYSTOLITHIASIS) or the common bile duct (CHOLEDOCHOLITHIASIS).
Identifier: DOID:10211
Synonyms: Cholelithiases
Parent terms: is a gallbladder disease; is a biliary tract disease
Child terms with annotated genes: cholecystolithiasis (8); Gallstones (4)
